Organism: Homo sapiens
Source: Enrichr library Virus-Host PPI P-HIPSTer 2020
Set type: human proteins that interact, or are predicted to interact, with a virus or viral protein
Resource: http://phipster.org/

Genes (53):
ABL1, APP, ATM, BAG3, BRCA1, CALR, CBX5, CD8A, CDK2, CSNK2A1, CTNNB1, CUL1, CUL3, DIAPH1, EP300, ESR1, EVL, EZR, F2, FASLG, FN1, GRB2, GSK3B, HSP90AA1, HSP90AB1,
HSPA4, LILRB1, MSN, NPM1, PKM, PLEC, SFN, SQSTM1, SRC, SRPK2, STAT1, STAT3, SUMO2, TAP2, TERF1, TERF2, TP53, TRAF2, TRIB3, VARS1, VCAM1, VCP, YWHAB, YWHAE, YWHAG,
YWHAH, YWHAQ, YWHAZ

Set: Norovirus Hu/GII-4/CUK-3/2008/KR full_polyprotein 1..1699
